Phenotype: tonic smooth muscle contraction
Species: Danio rerio
Database: ZFIN single-gene phenotypes, by affected structure or process
Description: A process in which force is generated within tonic smooth muscle tissue, resulting in a change in muscle geometry. Force generation involves a chemo-mechanical energy conversion step that is carried out by the actin/myosin complex activity, which generates force through ATP hydrolysis. In the tonic smooth muscle, the muscle contraction occurs without an ordered sarcomeric structure. Tonic smooth muscle contraction occurs as a sustained continuous contraction.
Identifier: GO:0014820
Parent terms: is a smooth muscle contraction
Aspect: biological process

Genes whose perturbation gives this phenotype (1):
- myh11a (myosin, heavy chain 11a, smooth muscle): (present) myh11a<m498/m498>; p151Tg; p309Tg ZDB-PUB-120927-26
